Organism: Canis lupus familiaris
Source: Gene Ontology annotations
Aspect: molecular function
Evidence codes: IEA electronic annotation

Genes annotated directly (2):
- FBLL1: enables, IEA
- FTSJ3: enables, IEA

Further genes annotated to more specific terms (5):
MRM3, HENMT1, BCDIN3D, MRM1, MRM2

GO term: RNA 2'-O-methyltransferase activity
Catalysis of the reaction: S-adenosyl-L-methionine + RNA = S-adenosyl-L-homocysteine + RNA containing 2'-O-methylribonucleotide.
Identifier: GO:0062105
Parent terms: is a O-methyltransferase activity; is a RNA methyltransferase activity
Child terms with annotated genes: rRNA (uridine-2'-O-ribose)-methyltransferase activity (2); rRNA (guanosine-2'-O-ribose)-methyltransferase activity (2); small RNA 2'-O-ribose methyltransferase activity (2)
